Organism: Mus musculus
Source: miEAA, miRBase Cluster precursor

microRNAs (9):
mmu-mir-344-1, mmu-mir-344b, mmu-mir-344c, mmu-mir-344d-1, mmu-mir-344d-2, mmu-mir-344d-3, mmu-mir-344e, mmu-mir-344h-1, mmu-mir-344h-2

microRNA set: chr7 61683124 61877864
